Disease: retinitis pigmentosa 57
Species: Mus musculus
Database: Alliance of Genome Resources disease annotations
Description: A retinitis pigmentosa that has material basis in mutation in the PDE6G gene on chromosome 17q25.3.
Identifier: DOID:0110407
Synonyms: PDE6G-RELATED DISORDERS; PDE6G retinitis pigmentosa; RP57
Parent terms: is a autosomal recessive disease; is a retinitis pigmentosa
Evidence codes: IEA electronic annotation

Associated genes (1):
- Pde6g (phosphodiesterase 6G, cGMP-specific, rod, gamma): implicated via orthology, IEA based on PDE6G (Hsa)
